# CAPTAN

Organism: Homo sapiens
Source: DSigDB
Evidence: ChEMBL activity

Targets (7):
- HPGD (15-hydroxyprostaglandin dehydrogenase): Potency 7079.5 nM; Potency 7943.3 nM
- HTT (huntingtin): Potency 14125.4 nM
- MAPK1 (mitogen-activated protein kinase 1): Potency 15848.9 nM
- ALDH1A1 (aldehyde dehydrogenase 1 family member A1): Potency 398.1 nM; Potency 562.3 nM
- HSD17B10 (hydroxysteroid 17-beta dehydrogenase 10): Potency 79.4 nM
- CYP3A4 (cytochrome P450 family 3 subfamily A member 4): Potency 12589.3 nM; Potency 15848.9 nM
- EHMT2 (euchromatic histone lysine methyltransferase 2): Potency 1584.9 nM
